Organism: Caenorhabditis elegans
Source: WormBase phenotype annotations

Genes whose perturbation gives this phenotype (4):
- del-9 (DEgenerin Like): (allele) WBPaper00043908
- nlp-17 (Neuropeptide-Like Protein): (allele) WBPaper00043908
- npr-10 (G-protein coupled receptors family 1 profile domain-containing protein): (allele) WBPaper00043908
- egas-3 (EGF-like domain-containing protein): (allele) WBPaper00043908

Phenotype: body proportion variant
Animals exhibit variations in the body-area-to-length ratio and/or the width-to-length ratio, compared to control animals.
Identifier: WBPhenotype:0002338
Parent terms: is a body size variant
